Organism: Sus scrofa
Source: Gene Ontology annotations
Aspect: cellular component
Evidence codes: IBA biological aspect of ancestor

Genes annotated directly: part of, IBA (5):
PIK3C3 BECN2 PIK3R4 BECN1 UVRAG

GO term: phosphatidylinositol 3-kinase complex, class III, type II
A class III phosphatidylinositol 3-kinase complex that is involved in vacuolar protein sorting (VPS) via endosomes. In budding yeast, this complex consists of Vps30p, Vps34p, Vps38 and Vps15p.
Identifier: GO:0034272
Parent terms: is a phosphatidylinositol 3-kinase complex, class III
